regulation of ATPase-coupled calcium transmembrane transporter activity
Homo sapiens, Gene Ontology annotations

Any process that modulates the frequency, rate or extent of an ATPase-coupled calcium transmembrane transporter activity.

Identifier: GO:1901894
Synonyms: regulation of ATP phosphohydrolase (Ca2+-transporting); regulation of Ca(2+)-transporting ATPase activity; regulation of Ca2+-pumping ATPase activity; regulation of Ca2+-transporting ATPase activity; regulation of calcium transporting ATPase activity; regulation of calcium-transporting ATPase activity
Parent terms: is a regulation of transmembrane transporter activity; is a regulation of ATP-dependent activity
Child terms with annotated genes: negative regulation of ATPase-coupled calcium transmembrane transporter activity (3); positive regulation of ATPase-coupled calcium transmembrane transporter activity (1)
Aspect: biological process
Evidence codes: IDA direct assay; ISS sequence or structural similarity

Genes annotated directly (3):
- PLN (phospholamban): involved in, IDA PMID:22427649
- SLN (sarcolipin): involved in, IDA PMID:11781085
- STRIT1 (small transmembrane regulator of ion transport 1): involved in, ISS

Further genes annotated to more specific terms (2):
- ATP2A1 (ATPase sarcoplasmic/endoplasmic reticulum Ca2+ transporting 1)
- TLR9 (toll like receptor 9)
